# laminin-211 trimer

Organism: Macaca mulatta
Source: Gene Ontology annotations
Aspect: cellular component
Evidence codes: IEA electronic annotation

A laminin complex composed of alpha2, beta1 and gamma1 polypeptide chains.

Genes annotated directly (3):
- LAMA2 (laminin subunit alpha 2): part of, IEA
- LAMB1 (laminin subunit beta 1): part of, IEA
- LAMC1 (laminin subunit gamma 1): part of, IEA

Identifier: GO:0005607
Synonyms: laminin-2 complex; laminin-211 complex
Parent terms: is a laminin trimer
